Structure: oral mucosa
Species: Mus musculus
Database: Alliance of Genome Resources curated wild-type expression
Identifier: EMAPA:26937
Parent terms: is a alimentary system mucosa; part of oral region
Child terms with annotated genes: oral epithelium (591); oral lamina propria (1)
Aspect: anatomical structure
Further genes annotated only to more specific terms: 587

Genes expressed here (6):
- Cdc42 (cell division cycle 42): (TS27, immunohistochemistry) PMID:29684584
- Krt13 (keratin 13): (TS24, RNA in situ) PMID:9665399
- Krt14 (keratin 14): (TS24, RNA in situ) PMID:9665399
- Perp (PERP, TP53 apoptosis effector): (TS24, RNA in situ) PMID:15797384
- Sbsn (suprabasin): (TS28, immunohistochemistry) PMID:32884021
- Slc10a7 (solute carrier family 10 (sodium/bile acid cotransporter family), member 7): (TS27, RNA in situ) PMID:30082715
